Developing vasculature, Kidney
Homo sapiens, singleCellBase

Papers: Conserved and Divergent Features of Mesenchymal Progenitor Cell Types within the Cortical Nephrogenic Niche of the Human and Mouse Kidney
Tissue: Kidney

Markers, PMID 29449449 (3):
GNG11 PLVAP TIE1
